# monoamine oxidase activity

Organism: Canis lupus familiaris
Source: Gene Ontology annotations
Aspect: molecular function
Evidence codes: IBA biological aspect of ancestor; IEA electronic annotation; ISS sequence or structural similarity

Catalysis of the reaction: RCH2NHR' + H2O + O2 = RCHO + R'NH2 + H2O2.

Genes annotated directly (3):
- MAOB (monoamine oxidase B): enables, IEA; ISS
- MAOA (monoamine oxidase A): enables, IEA; IBA; ISS
- RNLS (renalase, FAD dependent amine oxidase): enables, IEA

Further genes annotated to more specific terms (8):
- A0A8I3MTP2
- A0A8I3N2E3
- AOC2 (amine oxidase copper containing 2)
- AOC3 (amine oxidase copper containing 3)
- DAO (D-amino acid oxidase)
- DDO (D-aspartate oxidase)
- IL4I1 (interleukin 4 induced 1)
- LOC482436 (L-amino-acid oxidase-like)

Identifier: GO:0097621
Synonyms: amine:oxygen oxidoreductase (deaminating) activity
Parent terms: is a oxidoreductase activity, acting on the CH-NH2 group of donors, oxygen as acceptor
Child terms with annotated genes: primary methylamine oxidase activity (10)
